Gene list: highly potent targetable genes
Species: Homo sapiens
Database: Enrichr library Enrichr Users Contributed Lists 2020
Set type: gene lists contributed by users
Resource: https://maayanlab.cloud/Enrichr

Genes (962):
AADAT, ABCB10, ABCD2, ABCF1, ABR, ACBD5, ACP2, ACSM1, ACTR2, ACVR1B, ADAM9, ADAMTSL2, ADCK1, ADGRE2, ADGRE5, ADHFE1, ADK, ADNP2, AGBL4, AGPAT1, AGPAT2, AIMP2, AKR1C1, AKR1C2, AKR1C3,
AKR1C4, AKR1D1, ALK, ALKBH5, ALPK1, AMELX, AMELY, AMN1, ANAPC13, ANKRD13A, ANKRD31, ANKRD9, ANKS4B, ANLN, ANP32A, ANP32B, ANP32CP, ANPEP, ANXA2, ANXA2P2, ANXA4, ANXA5, AP1AR, AP1M2, AP1S1,
AP1S3, AP2M1, AP3S1, AP5M1, APCDD1, APOL1, APOL2, AQP11, ARFRP1, ARHGAP11A, ARHGAP19, ARHGAP29, ARHGEF12, ARHGEF15, ARHGEF3, ARHGEF6, ARID3B, ARL13B, ARL2, ARL2BP, ARL6, ARMC1, ARMCX5, ARPC5, ARV1,
ASB3, ASF1B, ASH2L, ASNSD1, ATAD2, ATE1, ATF6, ATG101, ATG2A, ATG2B, ATG9A, ATL3, ATOH8, ATP10D, ATP12A, ATP1B1, ATP6V0A1, ATP6V1A, ATP7A, ATXN10, AURKAIP1, AVPR1A, AXL, B3GALT2, B3GALT4,
B3GNT2, B3GNT3, B4GALT1, BCAT2, BCKDK, BCR, BICD2, BIRC2, BIRC5, BMP2, BPGM, BRI3, BRI3BP, BRIP1, BRPF3, BSCL2, BTBD10, BTG3, BTN1A1, BZW1, C1QBP, C1QTNF2, C2CD4C, CA2, CA9,
CABLES2, CACNG2, CADM1, CALM1, CAMK2N1, CAMSAP2, CANT1, CAP1, CAPRIN2, CARD10, CBFB, CBX1, CCDC125, CCDC170, CCDC28A, CCDC85C, CCL2, CCND1, CCND2, CCND3, CCNE1, CCNE2, CCP110, CCS, CCT4,
CD151, CD274, CD38, CD69, CDA, CDC23, CDC37L1, CDC42EP2, CDC42EP4, CDC50A, CDCA5, CDK17, CDK2AP2, CECR2, CEMIP, CENPQ, CEP120, CEP55, CEP85, CEP95, CERS2, CERS5, CFAP20, CFAP45, CFDP1,
CGA, CHAMP1, CHEK1, CHMP4C, CHP2, CHST12, CHST3, CIT, CLCN3, CLDN12, CLGN, CLSTN1, CMPK1, CMTM6, CNN1, CNOT6, COMMD3, COMMD4, COPS3, COPS7A, COX7A2L, CPSF6, CRCT1, CRIP2, CRISPLD1,
CRK, CRYZ, CSNK1G2, CSRP1, CTDSP2, CTDSPL2, CTHRC1, CTSA, CUEDC1, CUL4A, CXCL5, CXCL6, CYB5R3, DAZAP2, DCTN6, DDIAS, DDX52, DENR, DHCR7, DHX35, DHX40, DIS3L, DIXDC1, DKC1, DLEC1,
DLG1, DLG5, DMC1, DNAJB9, DNAJC28, DNAJC9, DNMT1, DPY19L1, DPYSL2, DRP2, DTL, DTYMK, DUS1L, DUSP6, DUSP7, DUSP9, E2F1, EAF1, EBAG9, ECE1, EED, EGLN3, EI24, EID2, EIF4E,
ELK1, ELK3, ELMO2, EML3, EML4, ENC1, ENDOD1, ENTPD1, EREG, ERICH3, ERLIN1, ESD, EVA1C, EXOC6, EXOSC3, EXT2, EXTL3, FAIM, FAM163A, FAM221B, FBLN2, FBXL3, FBXO46, FBXO7, FBXW11,
FCHSD2, FEM1C, FEN1, FGF7, FGFRL1, FHL1, FJX1, FKBP1B, FLT3, FMO3, FNDC4, FSTL4, FUT9, FXYD2, FZD6, FZD8, G6PC3, GABBR2, GAK, GALE, GALNT14, GALNT2, GALNT3, GALNT4, GALNT7,
GAN, GART, GATA6, GBA2, GBE1, GBF1, GBP1, GBP2, GBP3, GCH1, GCSAM, GEM, GINS3, GIPC1, GJA1, GLIPR2, GLRA2, GLRX5, GMEB1, GMNN, GNAI2, GNAI3, GNPDA1, GNPTAB, GPATCH11,
GPBP1L1, GPN3, GPR137B, GPR137C, GPR146, GPR161, GPR37, GPR75-ASB3, GPRIN3, GTF3C2, GTF3C5, HACD2, HARS2, HAUS8, HDAC1, HDAC3, HECTD1, HEG1, HEPACAM, HEXA, HEY2, HHLA1, HIF1A, HIGD1A, HILPDA,
HMBS, HMCES, HMGB2, HMGB3, HMGN1, HMMR, HNRNPA0, HOXA10, HOXD13, HPRT1, HPS5, HSD11B2, HSD17B11, HSD17B8, HSPB3, HYOU1, ICE1, IDO1, IFRD2, IFT52, IGF2R, IGSF1, IGSF10, IL12A, IL22RA1,
IMP3, IMPACT, INPP5F, IRF6, ITGAE, ITGB3, JADE3, JAK1, KBTBD11, KCNK2, KCNN3, KCNN4, KCNRG, KCTD18, KDM1B, KDR, KIDINS220, KIF23, KIF26B, KIF2C, KIF3B, KIT, KLC2, KLF10, KLF17,
KLHDC3, KLHL15, KLHL23, KLHL26, KLHL8, KLHL9, KRT81, KRT86, L1TD1, L3MBTL3, LAIR1, LAIR2, LAMP5, LAPTM4A, LDHA, LEPROTL1, LHX6, LILRA1, LILRA2, LILRA3, LILRA4, LILRA6, LILRB1, LILRB2, LILRB5,
LIN7C, LMAN2L, LMNB1, LPCAT1, LRP12, LRP1B, LRP4, LRRC40, LRRC45, LRRC8A, LRRK1, LRRN4, LRRN4CL, LUZP1, LXN, LYPLA2, MACF1, MAD2L1, MAP10, MAP1LC3B, MAP1LC3B2, MAP2, MAP3K3, MAP3K4, MAP7D1,
MAP7D2, MAPK1IP1L, MAPRE3, MARCKSL1, MARVELD2, MASTL, MAT1A, MBD3, MBD5, MBNL1, MCM3, MCM7, MEA1, MELK, METTL14, MEX3D, MFN2, MGAT3, MGME1, MICA, MICB, MICOS10-NBL1, MIS12, MME, MMP1,
MORC4, MORF4L1, MPDZ, MPP1, MPP2, MPP7, MPST, MPV17L2, MRPL24, MRPS18A, MRPS27, MSANTD2, MTA2, MTF1, MTFR1L, MTHFD1, MTHFD2, MTX1, MYB, MYDGF, MYH9, MYLIP, MYOM1, NAB1, NAE1,
NAGA, NAGK, NAGPA, NBEAL2, NBL1, NCEH1, NCF2, NCKAP5, NDRG1, NDRG3, NECAP2, NEFH, NEK2, NELFCD, NET1, NETO2, NEUROD2, NFAT5, NFKB1, NFYC, NGB, NINJ2, NIPAL2, NKIRAS1, NKX2-2,
NMD3, NMT1, NMUR2, NOB1, NOSTRIN, NOTCH3, NPTX1, NR1H3, NR2C2AP, NRBP1, NRIP3, NSMF, NSUN2, NT5E, NTM, NUBP1, NUDT15, NUDT2, NUDT21, NUMA1, NUMBL, NUSAP1, NXF3, NXT2, NYNRIN,
OIP5, OLFM1, OLIG3, OPN3, OPTN, ORAI1, ORAI3, OSTF1, OXR1, P2RX4, P2RY13, PABPC4, PABPC5, PAF1, PAFAH2, PAICS, PAK1IP1, PAK3, PAK4, PANK4, PANX1, PAWR, PBK, PCDH18, PCK1,
PCYOX1L, PDE2A, PDGFRB, PDGFRL, PDHA1, PDK4, PDLIM1, PERP, PEX12, PFKP, PGD, PGRMC1, PHF19, PHGDH, PHLDA2, PHYHIP, PICALM, PIGW, PIK3C2B, PIM1, PIR, PITPNB, PITPNM2, PITX2, PKD2,
PKIG, PKM, PLA2G12B, PLAU, PLD2, PLEKHA2, PLEKHG1, PLOD1, PLSCR4, PLXNA2, PLXNC1, PMAIP1, PMF1, PMF1-BGLAP, PMM1, PMP22, PNPLA2, POC1B-GALNT4, POLE3, POLR2J, POLR2J2, POLR2J3, POLR2K, POLR3F, POLR3G,
PON2, PPARD, PPAT, PPIL1, PPP1CC, PPP1R11, PPP1R21, PPP2CB, PPP2R1A, PPP2R3C, PPP3CB, PPP4C, PPT1, PRDM12, PRDM4, PRKACA, PRNP, PRPF40B, PRRT3, PRSS12, PRSS21, PSAT1, PSMD10, PSMD7, PSRC1,
PTBP1, PTGFRN, PTH, PTMA, PTPDC1, PTPN9, PTPRR, PTX3, PWP1, PXDN, PXYLP1, R3HDM1, RAB11FIP5, RAB12, RAB21, RAB31, RABL2A, RABL2B, RAD51, RAI14, RASSF1, RB1, RBBP7, RBM24, RBM6,
RBMX, RCC2, RCE1, RCL1, RCN2, RFK, RFWD3, RGP1, RGS1, RGS2, RGS22, RHEB, RHOC, RIC8A, RIC8B, RILPL2, RMDN3, RNF135, RNF166, RNF168, RNF182, RNF2, RNF38, ROR2, RPIA,
RPS6KB2, RPUSD4, RRM2, RRN3, RRN3P2, RRP1B, RRP36, RRS1, RSF1, RTN4, RTP4, RUFY2, RUSC2, S100A16, SACK1E, SARAF, SBDS, SBNO2, SCAMP3, SCN3B, SCOC, SDCBP, SEC14L1, SEC23B, SEH1L,
SERPINE1, SETD3, SFT2D1, SGMS1, SGPL1, SGPP1, SH3GL1, SHCBP1, SHISA6, SHKBP1, SIGLEC15, SIN3A, SIPA1L2, SIRT7, SLC10A3, SLC15A4, SLC16A3, SLC16A9, SLC19A2, SLC20A2, SLC22A13, SLC25A1, SLC25A19, SLC25A3, SLC25A43,
SLC27A4, SLC29A1, SLC2A4, SLC35A4, SLC35G1, SLC35G2, SLC39A1, SLC39A10, SLC39A14, SLC39A6, SLC44A2, SLC46A2, SLC7A5, SLC9A1, SLITRK2, SMAD6, SMC4, SMN1, SMN2, SMS, SNRPA1, SNRPD1, SNX11, SNX15, SNX16,
SNX9, SOCS3, SOS2, SP4, SPACA4, SPECC1L, SPIRE2, SPR, SPSB4, SQSTM1, SREBF2, SRM, SRSF9, SSU72, SSX2IP, ST6GALNAC4, ST6GALNAC6, ST8SIA2, STC1, STK11, STOM, STX1B, SUDS3, SUGCT, SULF2,
SUMF1, SUN2, SUPT16H, SWI5, SYBU, SYCP2L, SYNRG, SYPL2, TAB2, TAF15, TAF1B, TAF5, TANGO6, TAOK3, TAPT1, TARBP2, TBC1D32, TBC1D5, TBCK, TCP11, TESC, TESK1, TFAP4, TGFB1I1, TGFBR3,
TGOLN2, THEM6, TIMM17B, TIMM21, TK1, TMED2, TMED9, TMEM109, TMEM123, TMEM14A, TMEM150C, TMEM164, TMEM168, TMEM17, TMEM216, TMEM223, TMEM253, TMEM258, TMEM41B, TMEM45A, TMEM51, TMEM87A, TMEM9B, TMSB10, TMX3,
TNFAIP1, TNFRSF10A, TNFRSF10B, TNFRSF10C, TNFRSF10D, TNFRSF17, TNFRSF21, TNFSF15, TNKS2, TNS3, TOP1, TOX2, TPRG1L, TPRKB, TRAFD1, TRAPPC10, TRAPPC3, TRIM23, TRIM37, TRIP10, TRIP13, TRMT5, TRMT6, TRPC4, TRPC4AP,
TSEN54, TSG101, TSKU, TSPAN4, TTC1, TTC19, TTC7B, TUBB, TVP23B, TVP23C, TVP23C-CDRT4, TWF1, TWIST1, TXLNA, TXNDC12, TXNDC16, UBE2L6, UBE2Q1, UBE2W, UBE3B, UBE3C, UBP1, UBR7, UBTD1, ULBP1,
ULBP2, ULBP3, UNC119B, UNC5B, UNC93B1, UNG, UPRT, URB1, USF1, USP48, USP53, UTP18, UTS2B, UVSSA, UXS1, VAMP8, VASP, VPS33A, VPS35, VPS4A, VRK1, VTI1B, WASF2, WBP11, WDR6,
WDR62, WDR82, WEE1, WFS1, WNT7B, WSB2, WWP1, XKR8, XPNPEP1, XPO6, XPOT, YPEL1, YRDC, YWHAQ, YWHAZ, ZBED3, ZBTB47, ZC3HC1, ZC4H2, ZDHHC14, ZDHHC16, ZFYVE9, ZG16, ZNF25, ZNF280B,
ZNF280C, ZNF358, ZNF362, ZNF367, ZNF395, ZNF426, ZNF597, ZNF622, ZNF865, ZRANB1, ZSWIM3, ZWILCH
